Set: mir199a
Species: Homo sapiens
Database: Harmonizome dataset GeneRIF Biological Term Annotations
Set type: biological term
Association: gene-biological term associations from literature-supported statements describing functions of genes
Measurement: association by literature curation

Genes (28):
PTGS2 MAPK1 MMP9 ST6GAL1 MIR125B1 MIR342 TGFB1 SMAD4 ERBB2 SNAI1 MET ERBB3 HIF1A EGR1 MIR320C1 GSK3B MIR199A1 SMARCA2 DNM2 PODXL MIR145 MIR542 CDH2 MIR199A2 MIR451A
MIR96 CADM1 MIR122
